# translation activator activity

Organism: Aspergillus nidulans FGSC A4
Source: Gene Ontology annotations
Aspect: molecular function
Evidence codes: IBA biological aspect of ancestor

Any of a group of soluble proteins functioning in the activation of ribosome-mediated translation of mRNA into a polypeptide.

Genes annotated directly (1):
- ANIA_07450 (putative mitochondrial respiratory complex I chaperone (Cia84)): contributes to, IBA

Identifier: GO:0008494
Parent terms: is a translation regulator activity
